Set: CASP4
Organism: Homo sapiens
Source: Harmonizome dataset MSigDB Cancer Gene Co-expression Modules
Set type: co-expressed gene
Association: gene-gene associations by co-expression of genes across collections of microarray samples
Measurement: gene expression by microarray or RNA-seq
caspase 4, apoptosis-related cysteine peptidase. This gene encodes a protein that is a member of the cysteine-aspartic acid protease (caspase) family. Sequential activation of caspases plays a central role in the execution-phase of cell apoptosis. Caspases exist as inactive proenzymes composed of a prodomain and a large and small protease subunit. Activation of caspases requires proteolytic processing at conserved internal aspartic residues to generate a heterodimeric enzyme consisting of the large and small subunits. This caspase is able to cleave and activate its own precursor protein, as well as caspase 1 precursor. When overexpressed, this gene induces cell apoptosis. Alternative splicing results in transcript variants encoding distinct isoforms. [provided by RefSeq, Jul 2008] (NCBI Entrez Gene Database, 837)
Link: http://www.broadinstitute.org/gsea/msigdb/cards/GNF2_CASP4

Genes (24):
ACTR2, ARPC3, B2M, CASP4, CMTM6, DAZAP2, ELF4, GMFG, GMIP, HCLS1, HLA-B, HSD17B11, ICAM3, IQGAP1, LAPTM5, PSTPIP1, RIN3, SELL, SH3BGRL3, STAT6, TCIRG1, TUT7, WAS, ZFP36L2
